Organism: Mus musculus
Source: TargetScan Mouse
Method: predicted from conserved seed matches in 3' UTRs; 8mer sites are usually the strongest, then 7mer-m8 and 7mer-A1

Predicted targets whose best site is 7mer-1a (162):
Acot13, Acta2, Adgrg6, Ado, Ago1, Ago3, Amfr, Ammecr1, Ankrd27, Arl8b, Atosa, Bbx, Bsn, Cacul1, Cbl, Cdh2, Cdh4, Chfr, Chl1, Clcn3, Cnn1, Cnot2, Cnrip1, Cntn1, Cntnap2,
Cpeb2, Crtc3, Dagla, Dazap1, Dclk3, Diras1, Eif3j2, Ell2, Extl3, Fam20b, Fbxl2, Fchsd2, Fgfr2, Fkbp1a, Flrt2, Foxp2, Frmd6, Gabpa, Gnb1, Gnptg, Golt1b, Gprc5b, Grk3, Herc4, Hmgb1,
Kcna1, Kcnd1, Kcnd2, Kcnh5, Kcnk2, Kdm3b, Kif3c, Klhdc8a, Klhl13, Kpna4, Kpnb1, Krtap3-3, Lgalsl, Lhx1, Lrat, Lrrn1, Map3k13, Mark1, Med28, Mef2a, Memo1, Mepce, Mpped2, Mprip, Mtf2,
Naa15, Nacc2, Nbea, Nbeal1, Nexmif, Nkrf, Nmral1, Numbl, Orc5, Otx2, Paip2, Papola, Pcsk1, Phf21b, Plag1, Plcl2, Plekhg1, Pou3f2, Pou3f3, Ppp2cb, Prox1, Psd2, Ptpre, Ptprm, Ptprr,
Pura, Rapgef2, Rapgef4, Rhoq, Rnf114, Rsbn1l, Sesn3, Setd7, Sfxn5, Sgsm1, Sh3bp4, Sh3kbp1, Shisa7, Shisa9, Six3, Ski, Slain1, Slain2, Slc16a10, Slc17a6, Slc22a23, Slc30a1, Slc5a9, Slc6a6, Smpd3,
Sncb, Sorbs1, Sox6, Spire1, Spmip5, Srek1, Srsf4, Stxbp5, Sulf2, Syt1, Taok3, Tfap2e, Thoc2, Thrb, Tlk2, Tmem126a, Tmtc2, Trip12, Trpc3, Ube2d2a, Ube2v2, Ube3a, Ugt8a, Unc93b1, Usp49,
Usp9x, Vps25, Vsig8, Wdr26, Wdr44, Xkr7, Ypel2, Zbtb39, Zfp385a, Zfp462, Zfp697, Znfx1

Predicted targets whose best site is 7mer-m8 (401):
4930523C07Rik, Abl2, Ablim3, Acsl6, Adam22, Adamts3, Adarb1, Adcy9, Add2, Adipor2, Aff4, Agap1, Agpat3, AI593442, AI606181, Aif1l, Ak4, Akirin1, Ankrd13b, Ankrd34a, Ankrd40cl, Ankrd44, Anks1b, Ap2a1, Ap3m1,
Apex1, Araf, Arhgap5, Arhgef12, Arid4b, Ark2c, Arl5b, Arrb1, Asxl3, Atp8b4, Atrn, Atxn1, Atxn2, B3gat2, Bahd1, BC005537, Bcap29, Bcat1, Bicdl1, Bivm, Braf, Brpf3, C130074G19Rik, Ca2, Cacna1h,
Cacnb4, Caln1, Carmil1, Ccdc177, Ccdc24, Ccnt2, Cdca7l, Celf4, Celf5, Celf6, Cenpb, Cep85l, Cetn2, Chm, Chst8, Chsy1, Clcn5, Clk3, Cmtm3, Cnot6l, Cntnap5a, Csmd3, Ctdspl, Cul3, Cux1,
D430041D05Rik, D630045J12Rik, Dbndd1, Dcbld2, Dcun1d4, Dcx, Ddx31, Ddx5, Ddx6, Derl2, Desi2, Diras2, Dkk2, Dlg2, Dlst, Dnaaf2, Dnaaf9, Dnajc13, Dnmt3a, Dnmt3b, Dpf1, Dpp6, Dpy19l3, Dync1i2, Dync1li1,
Eda, Efnb2, Ei24, Eif3j1, Elovl5, Eml5, Epb41l1, Epha8, Erc2, Ermp1, Exoc5, Fam124b, Fam13a, Fam78a, Fam78b, Fat3, Fbn2, Fcho2, Fer, Fhod3, Flrt3, Foxf2, Foxp1, Frmd4a, Frmpd4,
Fut9, Fyco1, Fzd4, Gabrb3, Galnt13, Galnt3, Gfra1, Gja1, Gm10295, Gnai1, Gnao1, Gpam, Gpatch2l, Gpm6a, Gpr137c, Gramd4, Grem1, Gria2, Grik3, Grip1, Grpel1, Gskip, Gtf2a1, Hcfc1, Hcn4,
Hectd4, Hic2, Hivep1, Hivep2, Hivep3, Hnrnpa1, Hoxa1, Hoxa10, Hoxb3, Hoxd10, Hoxd4, Hoxd8, Hs2st1, Hs3st2, Htr7, Inhbb, Ipo8, Islr2, Jdp2, Kansl1, Kbtbd3, Kcnb1, Kcng3, Kcnh7, Kcnq4,
Kctd16, Kdg4, Kdm2a, Kif13a, Klf3, Klf9, Klhdc10, Kmt2a, Kpna1, L3mbtl4, Larp4b, Lhfpl6, Lhx4, Lifr, Lmln, Lmnb1, Lpp, Lrrc1, Lrrc7, Luc7l3, Lyl1, Lypd6b, Man2a1, Map7d2, Mapk8ip3,
Marchf4, Marcks, Mark2, Mast4, Mbd6, Mbnl1, Mcc, Mecp2, Megf9, Mettl21a, Minar1, Mindy2, Mknk1, Mob1b, Mpzl1, Msi2, Mvb12b, Myo16, Myorg, Nab1, Nat8l, Nav1, Ndrg4, Nepn, Neurl4,
Nfatc3, Nfia, Nfix, Npy1r, Nr1d2, Nrxn1, Nrxn3, Nudt10, Numb, Olfm3, Onecut3, Osbpl6, Oxsr1, Pag1, Pak3, Parp8, Pax2, Pcdh1, Pcdh12, Pcdh8, Pde4dip, Phc3, Phf6, Pias1, Plcg1,
Plcxd2, Pld5, Plekhg3, Plpbp, Plxdc2, Plxna4, Ppargc1a, Ppig, Ppme1, Ppp1cb, Ppp1cc, Ppp1r12c, Ppp2r2a, Ppp4r3b, Prkar2b, Prkce, Ptchd4, Ptger1, Ptp4a1, Ptprk, Ptprt, Pum1, Pum2, Qser1, Rab8b,
Rap1gds1, Rara, Rassf5, Rbm47, Ret, Ric3, Rictor, Rims3, Rims4, Rlim, Rnf19b, Rnf220, Rock1, Rps6ka3, Rps6kb1, Rps9, Runx1t1, Rybp, Samd12, Samd8, Samtor, Satb1, Scaf11, Scn4b, Scrt2,
Sdc2, Sec14l1, Sec22c, Sec24b, Sema6a, Senp1, Serp1, Serpini1, Setbp1, Sfmbt1, Sfmbt2, Sgcd, Sh3d19, Siah2, Sin3a, Skil, Slc10a2, Slc12a2, Slc18a2, Slc1a2, Slc22a3, Slc35f1, Slc39a1, Slc6a17, Slit2,
Slitrk2, Smchd1, Smg7, Snai2, Sntg1, Socs6, Socs7, Sost, Sox5, Sp1, Spock3, Spred1, Sprr2a1, Sprr2a2, Spsb1, Srcin1, Srp72, Sspn, Ssr1, St18, Stx1b, Synpo2l, Syt14, Tac1, Tacc1,
Tax1bp1, Tbc1d12, Tbx15, Tcf12, Tcf20, Tenm3, Thap11, Thsd7a, Thtpa, Tmed8, Tmem132b, Tmem163, Tmem33, Tnc, Tox3, Tpd52l2, Trio, Trp53inp1, Trp53inp2, Trpm3, Tspan3, Tulp3, Ube2q2, Ubn2, Unc13a,
Usp31, Usp34, Usp45, Utp23, Vps37a, Wasf3, Wasl, Wbp1l, Wdr1, Wdr48, Wipf1, Ywhaz, Yy1, Zbtb16, Zbtb20, Zbtb37, Zbtb41, Zdhhc23, Zdhhc8, Zfhx2, Zfp518b, Zfp597, Zfp654, Zfp91, Zic5,
Zmat4

Predicted targets whose best site is 8mer (399):
1600012H06Rik, 2510009E07Rik, Abcg4, Abhd2, Acsl1, Actn1, Adam23, Adcy1, Adgrb3, Adgrl1, Ago2, Ago4, Ahsa2, Akap19, Ankrd52, Anxa13, Aph1b, Aph1c, Arf6, Arpc1b, Arpp19, Asic1, Atl3, B3gat1, Bcl11b,
Bcl9, Bend3, Bicd1, Birc6, Bltp3b, Bmi1, Bpnt2, Brcc3, Cacna1g, Cacna1i, Cadm2, Calcrl, Camk4, Camkk2, Carinh, Cask, Caskin1, Cblb, Cbx3, Cbx5, Cbx8, Ccdc6, Ccdc88a, Ccer2, Cd209a,
Cdc42se2, Cdc73, Cdh8, Cebpa, Celf1, Cep55, Cers4, Cert1, Cilk1, Cldn2, Cntnap5b, Cntnap5c, Col1a1, Commd1b, Commd2, Cox7a2, Cpne8, Creb1, Csnk2a1, Cstf2t, Ctnnd2, Cttnbp2nl, Cyp51, Daam1, Dbf4,
Dbn1, Dcun1d1, Ddo, Ddx41, Des, Dnajc3, Dnal1, Dolpp1, Dpt, Dusp5, Ebf1, Ebf3, Edem1, Eif5a2, Elfn2, Elmo1, Epha5, Epha7, Ephb2, Etfrf1, Exd2, F13b, Faap100, Fam241b, Fam3c,
Fam81a, Fbxl14, Fbxo28, Fbxo41, Fgd4, Fgf12, Foxn3, Fubp1, Gabrb2, Gapvd1, Gdpd5, Gfpt1, Glce, Gm17590, Gnai2, Gnas, Gng3, Golga7, Gpld1, Gpr135, Gpr153, Gpr161, Gpr45, Gpr63, Gria4,
Grik2, Grm1, Gsx2, Gucy1a2, Hapln1, Hcn3, Hdac7, Hectd2, Hecw1, Herpud2, Hlf, Hook1, Hp1bp3, Hs3st3b1, Hs6st3, Hycc2, Igsf11, Ikzf1, Il15, Inip, Insyn2a, Insyn2b, Ints14, Itga1, Itm2c,
Itpkc, Jade1, Jade2, Jmy, Kcnb2, Kcnh1, Kcnip3, Kcnk12, Kcnn3, Kcnq3, Kcnt1, Kctd9, Kdm5a, Kif21b, Kirrel3, Kit, Klf12, Klf8, Klhl11, Klhl29, Krr1, L3mbtl3, Lasp1, Lcorl, Lgi3,
Lgr4, Lin52, Lin7a, Lmo3, Lmo7, Lpar6, Lrch1, Macir, Mafg, Magi2, Malsu1, Map3k2, Mbnl2, Mcf2, Mdga1, Mdga2, Med12l, Med17, Med25, Mef2c, Mfhas1, Mid2, Mideas, Mier3, Mitf,
Mllt3, Mocs1, Morc4, Mospd1, Mrpl47, Msl2, Mstn, Mtmr1, Mtmr12, Mtmr2, Mtmr7, Mysm1, Myt1l, Nacc1, Nav3, Nbeal2, Ncan, Nebl, Necab1, Nectin1, Nhsl3, Nkx1-2, Nmt2, Npas2, Nrcam,
Nup50, Obi1, Onecut2, Otud7b, Pacs1, Pakap, Pbx2, Pcdha10, Pcgf2, Pclo, Pde12, Pde7a, Pde8b, Pdgfra, Pdzd4, Pex5l, Phaf1, Pheta1, Phf24, Pi4k2a, Piezo2, Pigc, Pik3c2a, Pik3r1, Pkp4,
Plekhf2, Plgrkt, Plppr4, Plxnc1, Pnpla8, Pold3, Pou2f1, Pou5f1, Ppp1r26, Ppp2r2c, Ppp2r5a, Ppp4r2, Prdm11, Prkg1, Prlr, Prrg3, Ptch2, Ptpa, Ptpra, Purb, Rab33b, Rab6a, Rab8a, Rabep1, Rad52,
Ranbp10, Rap1gap, Rassf2, Rbm12b2, Rcbtb1, Rcc1, Rcor1, Reln, Rffl, Rfx3, Rgs17, Rgs8, Rhobtb1, Rimbp2, Rims1, Ripor1, Ripor2, Rnf103, Rnf139, Rnf38, Rnf41, Robo1, Robo2, Rorb, Rs1,
Rtn3, Runx2, Runx3, Sash1, Satb2, Scai, Scamp5, Scn2b, Scrt1, Sdc1, Sec14l2, Sec61a1, Sema6b, Sephs1, Serinc5, Sertad2, Sertad4, Sgcz, Sgms2, Sh3gl1, Sh3rf1, Shank2, Shc3, Shc4, Shisa6,
Shoc2, Sik2, Skap2, Slc24a4, Slc45a3, Slc5a3, Slc66a3, Slc6a1, Slco5a1, Slirp, Snhg16, Sntb2, Snx13, Snx18, Snx4, Socs3, Sorcs1, Sox11, Spa17, Specc1l, Sphkap, Spred2, Srgap2, Ssr3, St8sia4,
Stam2, Stk16, Stxbp1, Sv2a, Sys1, Syt13, Tanc2, Tango6, Tbc1d8b, Tcf4, Them6, Tmem150c, Tmem151a, Tmem178, Tmem25, Tmub2, Tmx1, Tob1, Tpbgl, Traip, Trarg1, Trhde, Triap1, Trim71, Tspan5,
Tspan9, Ttyh3, Tub, Ube2h, Ubqln2, Ubr3, Ulk4, Usp32, Vat1, Vopp1, Wipf2, Wipi2, Wnt2b, Yeats4, Zbtb11, Zdhhc18, Zeb2, Zfp236, Zfp260, Zfp609, Zfx, Zfyve26, Zmiz1, Zmiz2

microRNA family: miR-218-5p
